Organism: Homo sapiens
Source: ChEA3 tissue library, lung
Content: genes co-expressed with the factor in samples of this tissue

Co-expressed genes (300):
SPATA4, AC000367.1, LLNLF-187D8.1, WIPF3, NKX3-1, ZNF280B, NR6A1, GCNT4, TTC39C, ZNF570, KCNJ3, U2AF1L4, MOGAT3, ARID3A, KLHL30, MARVELD3, SLC2A4, SLC60A2P1, PPM1N, NOG, HS3ST1, KBTBD12, RBM22P2, RBM43, RP11-334E6.2,
PCDHGA10, ZNF333, DPP6, TRIM41, C10orf67, KLLN, PCNX2, CACNA1A, NEK8, RP5-994D16.11, PRKN, SLC17A8, NTNG1, CNKSR2, ZNF268, CPB1, PLD5, BCDIN3D, PIGX, ZC2HC1C, SLC4A1, RP11-617J18.1, AOC4P, TNFRSF13C, RSKR,
SLC3A1, HMGN1P14, FBXL17, TRIM72, PRCP, RSRC1, LRRC19, RP11-93O17.2, RP11-113I24.1, CNR2, RBFOX3, CYCSP35, MLLT3, ACVR2A, HNRNPA1P40, UBTFL9, KXD1, PLEKHA3, CEP41, FADS3, PDE11A, PPARA, LCMT2, SLC30A7, LRRC4C,
AC091493.1, TOX4, RRN3P3, EFR3B, LRRC37A, SHOX, SDC3, GRIN2A, DCLRE1C, TRIM59, TIMM50, SLC26A4, COMP, ENPP1, MTHFD2P1, KIAA1210, SLITRK5, FGF12, COL19A1, ZNF546, RP11-451G4.2, MYADML, SYT14, DCUN1D3, GABBR2,
SULT1A1, LPIN3, GSTT4, RP11-771F20.1, HOXA5, RNF122, GPLD1, RP11-3D23.1, RAD52, CT55, RP11-465N4.2, THAP5, RHD, HSPA8P18, PGBD4, AMER3, RPS6P20, SPATA17, FAM124A, PDGFA, OSBPL6, RP11-503N18.5, RPL21P112, RP11-179A10.2, IL5RA,
SHROOM1, FAM234B, ZNF320, RP11-820K3.2, EMX2, CTD-2299E8.1, DR1, RP3-455H14.1, RP11-358L22.2, TMEM14DP, CCNB3P1, HMGB1P45, LYPD4, PCDHB1, SSH1, MRPS23, SCUBE1, RP11-484L7.1, BAP1, GRM3, FAM110B, EEF1A1P31, RHOXF2B, THRB, ZNF578,
PHKG1, CTC-479C5.12, OR8B7P, RP11-703I16.3, GSTM4, NOX4, PDZD7, RAB2B, CADPS, GTF2H5, MYOG, ANKS1B, ZNF497, SUZ12P1, ANKS4B, GPR35, CELF4, RP11-546B8.5, RCVRN, RP1-34L19.1, RP11-151F5.2, UBTFL11, FAM184B, PCSK6, MIA2,
SMARCE1P1, MEMO1, PTGIR, BROX, MTND1P15, LGI1, RP11-154D6.2, SPDYE21, MDGA2, SLC36A2, CTC-329H14.1, ACTG1P17, SLC35F1, ZNF100, ST13P5, SPRYD3, COMMD4, SLC7A9, UBE2D4, ZSWIM1, GPR85, RP13-93L13.2, GDPGP1, RP4-569D19.5, CTD-2521M24.4,
REX1BD, GPR83, HTATSF1P1, FGF9, RP11-111M22.2, RP11-305B6.1, RP11-434D12.1, ZNF414, ERCC4, RBM41, RP13-130D24.1, ZSCAN4, CTD-2290C23.2, PAQR7, SFI1, CFL1, ZBTB20, FGF8, SLC48A1, TSGA13, SLC25A48, FAM76A, ZNG1E, ZNF490, PCDHGB6,
DNASE1, RALBP1, RP11-473P24.2, ADNP, RP11-529H20.3, ZNF70, RPS3AP46, USF1, SLITRK1, KBTBD7, ADH6, USP27X, BTBD9, ZFHX4, HAUS5, RNASEH2B, ME2, KLHL34, NPM1P39, LENG9, RP11-43P5.1, RPS7P1, KLF2P4, RP11-701I24.1, GBP1P1,
PIAS2, BTBD7P1, SERAC1, ZNF527, BTN3A2, GJD2, PPIL6, CDKL1, NOCT, DAAM1, B3GAT2, GPATCH2, HSP90AB7P, RGS9, NEUROD1, PEAK3, RP11-324H7.1, AC013470.6, TIPE1, BPNT1, VAMP2, RP3-499B10.3, GAPDHP72, KCTD19, CAMK2B,
RPGRIP1, NCBP3, ZNF836, ZC3H8, TIMM8B, GSTM3, AC110926.4, RUNDC1, C3orf62, MRPS17P3, DPF3, YME1L1P1, RP11-429G17.2, DAW1, PLAG1, EEF1A1P22, CRPPA, AC006335.11, ZNF483, MYH7B, RP4-608O15.4, PRRT3, KCNMB1, ZNF969P, WBP4

Transcription factor: MIXL1 (Mix paired-like homeobox)
